Set: f12
Organism: Homo sapiens
Source: Harmonizome dataset GeneRIF Biological Term Annotations
Set type: biological term
Association: gene-biological term associations from literature-supported statements describing functions of genes
Measurement: association by literature curation
coagulation factor XII (Hageman factor). This gene encodes coagulation factor XII which circulates in blood as a zymogen. This single chain zymogen is converted to a two-chain serine protease with an heavy chain (alpha-factor XIIa) and a light chain. The heavy chain contains two fibronectin-type domains, two epidermal growth factor (EGF)-like domains, a kringle domain and a proline-rich domain, whereas the light chain contains only a catalytic domain. On activation, further cleavages takes place in the heavy chain, resulting in the production of beta-factor XIIa light chain and the alpha-factor XIIa light chain becomes beta-factor XIIa heavy chain. Prekallikrein is cleaved by factor XII to form kallikrein, which then cleaves factor XII first to alpha-factor XIIa and then to beta-factor XIIa. The active factor XIIa participates in the initiation of blood coagulation, fibrinolysis, and the generation of bradykinin and angiotensin. It activates coagulation factors VII and XI. Defects in this gene do not cause any clinical symptoms and the sole effect is that whole-blood clotting time is prolonged. [provided by RefSeq, Jul 2008] (NCBI Entrez Gene Database, 2161)

Genes (10):
- IL6 (interleukin 6)
- SERPING1 (serpin family G member 1)
- IL1RN (interleukin 1 receptor antagonist)
- F12 (coagulation factor XII)
- ACE (angiotensin I converting enzyme)
- KDR (kinase insert domain receptor)
- SERPINE1 (serpin family E member 1)
- F10 (coagulation factor X)
- F2 (coagulation factor II, thrombin)
- VEGFA (vascular endothelial growth factor A)
